Organism: Homo sapiens
Source: Enrichr library DSigDB
Set type: genes related to a drug: targets, kinase assay hits, perturbation signatures and literature links
Resource: http://tanlab.ucdenver.edu/DSigDB/DSigDBv1.0/

Genes (27):
- AHR (aryl hydrocarbon receptor)
- AKR1B1 (aldo-keto reductase family 1 member B)
- AKR1C4 (aldo-keto reductase family 1 member C4)
- ALDH1A1 (aldehyde dehydrogenase 1 family member A1)
- AR (androgen receptor)
- CDK6 (cyclin dependent kinase 6)
- CYBB (cytochrome b-245 beta chain)
- CYP19A1 (cytochrome P450 family 19 subfamily A member 1)
- CYP1A2 (cytochrome P450 family 1 subfamily A member 2)
- CYP1B1 (cytochrome P450 family 1 subfamily B member 1)
- CYP2C19 (cytochrome P450 family 2 subfamily C member 19)
- CYP3A4 (cytochrome P450 family 3 subfamily A member 4)
- ESR1 (estrogen receptor 1)
- HIF1A (hypoxia inducible factor 1 subunit alpha)
- NFE2L2 (NFE2 like bZIP transcription factor 2)
- NR0B1 (nuclear receptor subfamily 0 group B member 1)
- NR1H4 (nuclear receptor subfamily 1 group H member 4)
- NR1I2 (nuclear receptor subfamily 1 group I member 2)
- NR3C1 (nuclear receptor subfamily 3 group C member 1)
- PPARG (peroxisome proliferator activated receptor gamma)
- SMARCA2 (SWI/SNF related BAF chromatin remodeling complex subunit ATPase 2)
- SMN1 (survival of motor neuron 1, telomeric)
- SMN2 (survival of motor neuron 2, centromeric)
- STK16 (serine/threonine kinase 16)
- TDP1 (tyrosyl-DNA phosphodiesterase 1)
- TYR (tyrosinase)
- VDR (vitamin D receptor)

Gene list: chrysin TTD 00007164
